Gene list: Susceptibility to viral and mycobacterial infections due to STAT1 deficiency ORPHA:391311
Species: Homo sapiens
Database: Enrichr library Orphanet Augmented 2021
Set type: genes associated with a disease
Resource: http://www.orphadata.org/

Genes (101):
- ACTR3 (actin related protein 3)
- APOBEC3G (apolipoprotein B mRNA editing enzyme catalytic subunit 3G)
- APOL1 (apolipoprotein L1)
- APOL2 (apolipoprotein L2)
- APOL3 (apolipoprotein L3)
- APOL6 (apolipoprotein L6)
- B2M (beta-2-microglobulin)
- BCL2A1 (BCL2 related protein A1)
- BIRC3 (baculoviral IAP repeat containing 3)
- BTN3A1 (butyrophilin subfamily 3 member A1)
- BTN3A3 (butyrophilin subfamily 3 member A3)
- CARD16 (caspase recruitment domain family member 16)
- CASP1 (caspase 1)
- CASP4 (caspase 4)
- CCR7 (C-C motif chemokine receptor 7)
- CD274 (CD274 molecule)
- CMPK2 (cytidine/uridine monophosphate kinase 2)
- CTSS (cathepsin S)
- CXCL10 (C-X-C motif chemokine ligand 10)
- CXCL9 (C-X-C motif chemokine ligand 9)
- DDX60 (DExD/H-box helicase 60)
- DDX60L (DExD/H-box 60 like)
- DENND2D (DENN domain containing 2D)
- DHX58 (DExH-box helicase 58)
- DTX3L (deltex E3 ubiquitin ligase 3L)
- ELF1 (E74 like ETS transcription factor 1)
- EPSTI1 (epithelial stromal interaction 1)
- ERAP1 (endoplasmic reticulum aminopeptidase 1)
- ETV7 (ETS variant transcription factor 7)
- FAS (Fas cell surface death receptor)
- GBP1 (guanylate binding protein 1)
- GBP2 (guanylate binding protein 2)
- GBP3 (guanylate binding protein 3)
- GBP5 (guanylate binding protein 5)
- HERC6 (HECT and RLD domain containing E3 ubiquitin protein ligase family member 6)
- IFI35 (interferon induced protein 35)
- IFI44 (interferon induced protein 44)
- IFI44L (interferon induced protein 44 like)
- IFI6 (interferon alpha inducible protein 6)
- IFIH1 (interferon induced with helicase C domain 1)
- IFIT1 (interferon induced protein with tetratricopeptide repeats 1)
- IFIT2 (interferon induced protein with tetratricopeptide repeats 2)
- IFIT3 (interferon induced protein with tetratricopeptide repeats 3)
- IFIT5 (interferon induced protein with tetratricopeptide repeats 5)
- IRF1 (interferon regulatory factor 1)
- IRF2 (interferon regulatory factor 2)
- IRF9 (interferon regulatory factor 9)
- ISG15 (ISG15 ubiquitin like modifier)
- LAP3 (leucine aminopeptidase 3)
- LY96 (lymphocyte antigen 96)
- MVP (major vault protein)
- MX1 (MX dynamin like GTPase 1)
- MX2 (MX dynamin like GTPase 2)
- MYD88 (MYD88 innate immune signal transduction adaptor)
- NFKB1 (nuclear factor kappa B subunit 1)
- NLRC5 (NLR family CARD domain containing 5)
- NMI (N-myc and STAT interactor)
- OAS1 (2'-5'-oligoadenylate synthetase 1)
- OAS2 (2'-5'-oligoadenylate synthetase 2)
- OAS3 (2'-5'-oligoadenylate synthetase 3)
- OASL (2'-5'-oligoadenylate synthetase like)
- PARP12 (poly(ADP-ribose) polymerase family member 12)
- PARP14 (poly(ADP-ribose) polymerase family member 14)
- PARP9 (poly(ADP-ribose) polymerase family member 9)
- PHF11 (PHD finger protein 11)
- PLAAT4 (phospholipase A and acyltransferase 4)
- PLSCR1 (phospholipid scramblase 1)
- PSMB8 (proteasome 20S subunit beta 8)
- PSMB9 (proteasome 20S subunit beta 9)
- PSME1 (proteasome activator subunit 1)
- PTGES3P1 (prostaglandin E synthase 3 pseudogene 1)
- RIGI (RNA sensor RIG-I)
- RNF213 (ring finger protein 213)
- RSAD2 (radical S-adenosyl methionine domain containing 2)
- RTP4 (receptor transporter protein 4)
- SAMD9 (sterile alpha motif domain containing 9)
- SAMD9L (sterile alpha motif domain containing 9 like)
- SAMHD1 (SAM and HD domain containing deoxynucleoside triphosphate triphosphohydrolase 1)
- SLAMF7 (SLAM family member 7)
- SLFN5 (schlafen family member 5)
- SP100 (SP100 nuclear body protein)
- SP110 (SP110 nuclear body protein)
- SP140 (SP140 nuclear body protein)
- SP140L (SP140 like nuclear body protein)
- SQOR (sulfide quinone oxidoreductase)
- STAT1 (signal transducer and activator of transcription 1)
- STAT2 (signal transducer and activator of transcription 2)
- TANK (TRAF family member associated NFKB activator)
- TAP1 (transporter 1, ATP binding cassette subfamily B member)
- TAP2 (transporter 2, ATP binding cassette subfamily B member)
- TAPBPL (TAP binding protein like)
- TLR1 (toll like receptor 1)
- TNFAIP3 (TNF alpha induced protein 3)
- TNFSF10 (TNF superfamily member 10)
- TOMM20P2 (TOMM20 pseudogene 2)
- TRIM21 (tripartite motif containing 21)
- TRIM22 (tripartite motif containing 22)
- TRIM34 (tripartite motif containing 34)
- UBA7 (ubiquitin like modifier activating enzyme 7)
- UBE2L6 (ubiquitin conjugating enzyme E2 L6)
- ZNFX1 (zinc finger NFX1-type containing 1)
